Relations of Homo sapiens ZNF414 in MSigDB transcription factor motif sets, through Pathway Commons

ZNF414 has its expression controlled by EGR1; EGR2; EGR3; MEIS1; SP1.